# alternative oxidase activity

Organism: Candida parapsilosis CDC317
Source: Gene Ontology annotations
Aspect: molecular function
Evidence codes: IEA electronic annotation

Catalysis of the oxidation of ubiquinol by diverting electrons from the standard electron transfer chain, transferring them from ubiquinol to oxygen and generating water as the product.

Genes annotated directly (2):
- AOX2: enables, IEA
- CPAR2_700950 (alternative oxidase): enables, IEA

Identifier: GO:0009916
Parent terms: is a oxidoreductase activity, acting on diphenols and related substances as donors, oxygen as acceptor
